negative regulation of T cell extravasation
Canis lupus familiaris, Gene Ontology annotations

Any process that stops, prevents or reduces the frequency, rate or extent of T cell extravasation.

Identifier: GO:2000408
Synonyms: negative regulation of T lymphocyte extravasation; negative regulation of T-cell extravasation; negative regulation of T-lymphocyte extravasation
Parent terms: is a negative regulation of cellular extravasation; is a negative regulation of T cell migration; is a regulation of T cell extravasation
Regulates: negatively regulates T cell extravasation
Aspect: biological process
Evidence codes: IEA electronic annotation

Genes annotated directly (1):
- IL27RA (interleukin 27 receptor subunit alpha): involved in, IEA
